Set: MP_BRONCHIOLITIS
Species: Mus musculus
Database: MSigDB 2026.2.Mm, Mammalian Phenotype Ontology
Description: local accumulation of fluid, plasma proteins, and leukocytes in the noncartilaginous conducting airways of the lungs found terminal to the bronchi
Exact source: MP:0031054

Members (7):
- Trex1 (three prime repair exonuclease 1)
- Stat1 (signal transducer and activator of transcription 1)
- Ccr1 (C-C motif chemokine receptor 1)
- Copa (coatomer protein complex subunit alpha)
- Myd88 (myeloid differentiation primary response gene 88)
- Ccr2 (C-C motif chemokine receptor 2)
- Ccr5 (C-C motif chemokine receptor 5)
